Gene set: SW837
Species: Homo sapiens
Database: Enrichr library DepMap WG CRISPR Screens Sanger CellLines 2019
Set type: genes whose CRISPR knockout reduces the fitness of a cancer cell line
Resource: https://depmap.org/

Genes (264):
SNAP23, IDI1, USP18, SKA3, BORA, HEATR3, UGT2B15, MED19, TTF1, PRP4K, XRCC4, FAM204A, PCDHA8, HIKESHI, WBP1, JUNB, ALG10B, NDE1, TBCC, KRTAP5-3, WDR46, ATL2, POTEG, INTS5, YEATS4,
SFTA2, MED23, BDP1, DDX3X, YPEL5, KANSL1, PPP6C, VPS52, ETFRF1, ZCRB1, PPP4R2, DNMT1, YWHAE, GABPB1, FAM133B, WNK1, PPP1R15B, RFPL2, CAB39, LEMD2, GTF2H2, ZFP14, UGDH, SRSF6, SLC4A7,
ZNF285, GMNN, KRABD4, PIK3C3, SNRPC, BRD8, QRSL1, CWF19L2, HMGN5, IMPDH2, CHD4, ARHGEF38, COXFA4, ARHGEF35, KRAS, MIS18BP1, ZNHIT3, OGDH, OTUD4, YY1, KLF3, CCDC174, RTEL1, DAP, TADA2B,
PNISR, ZC3H18, PDCL2, SLC25A26, UFC1, RPAIN, PNMA6A, ADAR, NUP58, FTH1, LARP1B, IGLON5, NOP53, VTI1B, NAMPT, NASP, SPRR2G, OLA1, KRTAP9-6, ATF4, GTF2H4, ADH5, MED1, GPATCH1, ZNF736,
SSX5, VCX2, KIF14, LIMS4, MAGEA9B, TELO2, MED26, WDR7, PTP4A2, SKAP2, BAK1, TSEN2, MPPE1, PHGR1, SUCLA2, ZNF479, POLR1D, ASCC3, UBE2H, UBE2N, STXBP3, WAC, SASS6, RAB14, PHF20,
HIRA, PTMS, CTNNB1, TAAR1, H2BC5, FCER1A, PPIL1, PPP2CA, ZNF85, CKS2, DNAJC3, NSRP1, HEPN1, UBE3A, CASTOR3P, BLM, VPS37A, CCDC12, BMPR1A, HUWE1, SVBP, RBSN, LUC7L2, MED8, ZNF559,
DEFB118, CD86, TFEC, ZNF141, RAB10, GTF3C3, ARHGAP11A, TCEAL7, PGAM1, FAM25A, ZNF69, NT5C3A, PPP1CA, ARPC3, PLA2G10, UBE2S, PRDX3, DNM1L, SMS, TMED2, DNAAF10, USP36, ARHGEF5, TOX4, ZNHIT6,
SPRR1B, PRCC, MED16, ARPC2, TM2D3, RAF1, INTS15, ISCA1, CTPS1, ORC5, STT3A, TRA2B, DNAJA1, MED24, TOE1, TUBG2, RBM48, FNBP4, POLR3D, PICALM, UBA5, MIX23, IGF1R, ZNF730, EEF1G,
S100G, PAXBP1, TMEM258, CWC25, SPIC, AMY1B, PTP4A1, FGFR1OP2, IPO7, ISY1-RAB43, STIL, CEP55, CDK12, PPAN-P2RY11, IFNL2, GNAQ, ZMAT5, EMC7, KRTAP5-8, HGS, SNRNP48, CENPT, HSP90B1, ZNF91, TADA3,
RNF4, COX7C, DEFB114, TOMM20, NSMCE4A, MRPS33, MED12, NUMA1, CENATAC, SUPT4H1, GYPE, NIPSNAP2, MEN1, DDX11, TVP23C-CDRT4, ZC3H13, WBP4, BTAF1, SYVN1, EGFR, USP7, NR3C2, ZNF486, TWF1, C1orf54,
COX6C, TRAIP, CIT, TRIM61, CDCA5, YAP1, TLK2, TAF8, SRP14, IPMK, SFSWAP, DEFB106B, VPS41, TIPRL
